GO term: rDNA heterochromatin
Species: Danio rerio
Database: Gene Ontology annotations
Description: A region of heterochromatin located at the rDNA repeats in a chromosome.
Identifier: GO:0033553
Synonyms: ribosomal DNA heterochromatin
Parent terms: is a heterochromatin
Aspect: cellular component
Evidence codes: IBA biological aspect of ancestor

Genes annotated directly (1):
- baz2a (bromodomain adjacent to zinc finger domain, 2A): is active in, IBA
